# primary hyperoxaluria type 2

Organism: Homo sapiens
Source: GenCC gene-disease validity submissions

Genes (1):
- GRHPR (glyoxylate and hydroxypyruvate reductase): definitive (autosomal recessive, Ambry Genetics); strong (autosomal recessive, Labcorp Genetics (formerly Invitae)) PMID:11030416 PMID:25644115; definitive (autosomal recessive, Myriad Women's Health); supportive (autosomal recessive, Orphanet); 2 more

Identifier: MONDO:0009824
